Set: upper respiratory tract disease
Species: Homo sapiens
Database: Harmonizome dataset DISEASES Experimental Gene-Disease Association Evidence Scores
Description: A respiratory system disease which involves the upper respiratory tract. (Human Disease Ontology, DOID_974)
Set type: disease
Association: gene-disease associations by integrating evidence from experimental studies
Measurement: genetic association by data aggregation from genome-wide association and other genetic association studies

Genes (12):
EMSY SLC25A46 ENTPD6 IL2 CLEC16A EPS15 GLI3 DNAH5 TMEM108 CROCC TSLP ABL2
